compound 36 [PMID: 21958547]
Homo sapiens, Probes & Drugs

Targets (4):
- BTK (Bruton tyrosine kinase): inhibitor; biochemical pActivity 8.71
- LCK (LCK proto-oncogene, Src family tyrosine kinase): inhibitor; biochemical pActivity 6.11
- LYN (LYN proto-oncogene, Src family tyrosine kinase): inhibitor; biochemical pActivity 6.2
- SRC (SRC proto-oncogene, non-receptor tyrosine kinase): inhibitor; biochemical pActivity 6.53
